GO term: conversion of methionyl-tRNA to N-formyl-methionyl-tRNA
Species: Pseudomonas aeruginosa PAO1
Database: Gene Ontology annotations
Description: The modification process that results in the conversion of methionine charged on a tRNA(fMet) to N-formyl-methionine-tRNA(fMet).
Identifier: GO:0071951
Parent terms: is a charged-tRNA amino acid modification
Aspect: biological process
Evidence codes: IBA biological aspect of ancestor; IEA electronic annotation

Genes annotated directly (1):
- fmt (methionyl-tRNA formyltransferase): involved in, IEA; IBA
